microRNA set: microtubule bundle (GO:0097427)
Species: Rattus norvegicus
Database: miEAA, GO Annotations indirect mature

microRNAs (1):
rno-miR-206-3p
